regulation of glycogen (starch) synthase activity
Homo sapiens, Harmonizome dataset GO Biological Process Annotations 2015

Any process that modulates the frequency, rate or extent of glycogen (starch) synthase activity. (Gene Ontology, GO_2000465)

Link: http://amigo.geneontology.org/amigo/term/GO:2000465
Set type: biological process

Genes (8):
ADIPOQ EPM2AIP1 GSK3A GSK3B IGF2 INPP5K PPP1R3F PPP1R3G
